GO term: positive regulation of vascular endothelial growth factor signaling pathway
Species: Mus musculus
Database: Gene Ontology annotations
Description: Any process that activates or increases the frequency, rate or extent of vascular endothelial growth factor signaling pathway.
Identifier: GO:1900748
Synonyms: activation of vascular endothelial growth factor signalling pathway; activation of VEGF signaling; activation of VEGF-activated signaling pathway; positive regulation of vascular endothelial growth factor signalling pathway; positive regulation of VEGF signaling; positive regulation of VEGF-activated signaling pathway
Parent terms: is a positive regulation of signal transduction; is a regulation of vascular endothelial growth factor signaling pathway
Regulates: positively regulates vascular endothelial growth factor signaling pathway
Aspect: biological process
Evidence codes: IDA direct assay; IEA electronic annotation; ISO sequence orthology; ISS sequence or structural similarity

Genes annotated directly (5):
- Adamts3 (ADAM metallopeptidase with thrombospondin type 1 motif 3): involved in, ISO
- Adgrg1 (adhesion G protein-coupled receptor G1): involved in, ISS; IEA; ISO
- Grem1 (gremlin 1, DAN family BMP antagonist): involved in, IDA (part of positive regulation of cell migration involved in sprouting angiogenesis) PMID:20660291
- Robo1 (roundabout guidance receptor 1): involved in, ISO
- Smoc2 (SPARC related modular calcium binding 2): involved in, ISO

Genes annotated directly: involved in, IEA; ISO (8):
- Itgb3 (integrin beta 3)
- Vegfa (vascular endothelial growth factor A)
- Itga5 (integrin alpha 5 (fibronectin receptor alpha))
- Jcad (junctional cadherin 5 associated)
- Itgb1 (integrin beta 1 (fibronectin receptor beta))
- Prox1 (prospero homeobox 1)
- Ccbe1 (collagen and calcium binding EGF domains 1)
- Vtn (vitronectin)

Complexes and other annotated entities (1):
- Tenascin-X complex: involved in, IDA PMID:11122379
